Organism: Rattus norvegicus
Source: Alliance of Genome Resources disease annotations
Evidence codes: IEA electronic annotation

Associated genes (1):
- Bckdha (branched chain keto acid dehydrogenase E1 subunit alpha): implicated via orthology, IEA based on BCKDHA (Hsa)

Disease: maple syrup urine disease type IA
A maple syrup urine disease characterized by mental and physical retardation, feeding problems, and a maple syrup odor to the urine that has material basis in homozygous or compound heterozygous mutation in the BCKDHA gene, which encodes the E1-alpha subunit of the branched-chain alpha-keto acid dehydrogenase complex (BCKDC), on chromosome 19q13.
Identifier: DOID:0061203
Synonyms: BCKDHA-RELATED DISORDER; Maple Syrup Urine Disease, Intermediate, Type IA; Maple Syrup Urine Disease, Type 1A; MSUD1A
Parent terms: is a autosomal recessive disease; is a maple syrup urine disease
